Organism: Rattus norvegicus
Source: Rat Genome Database disease ontology annotations
Evidence codes: IEP expression pattern; ISO sequence orthology

Genes annotated directly (20):
- C8a (complement C8 alpha chain): ISO from CTD PMID:9759902
- C8b (complement C8 beta chain): ISO from CTD PMID:8098723
- Ccr3 (C-C motif chemokine receptor 3): ISO PMID:19887061
- Chi3l1 (chitinase 3 like 1): IEP PMID:29391024
- Col5a2 (collagen type V alpha 2 chain): ISO from ClinVar PMID:25741868
- Crp (C-reactive protein): ISO from CTD PMID:14513990
- Dock8 (dedicator of cytokinesis 8): ISO from ClinVar PMID:25741868
- Fars2 (phenylalanyl-tRNA synthetase 2, mitochondrial): ISO from ClinVar PMID:25741868
- Gstp1 (glutathione S-transferase pi 1): ISO PMID:9262228
- Hcn1 (hyperpolarization-activated cyclic nucleotide-gated potassium channel 1): IEP PMID:19409968
- Hcn2 (hyperpolarization activated cyclic nucleotide gated potassium and sodium channel 2): IEP PMID:19409968
- Igf2 (insulin-like growth factor 2): ISO PMID:7521338
- Ikzf1 (IKAROS family zinc finger 1): ISO from ClinVar PMID:25741868
- Lrp2 (LDL receptor related protein 2): ISO from ClinVar PMID:24406863
- Mefv (MEFV innate immunity regulator, pyrin): ISO from ClinVar PMID:16378925
- Plau (plasminogen activator, urokinase): ISO PMID:20584616
- Plaur (plasminogen activator, urokinase receptor): disease progression, ISO PMID:21971819
- Sash3 (SAM and SH3 domain containing 3): ISO from ClinVar PMID:25741868
- Scn2a (sodium voltage-gated channel alpha subunit 2): ISO from ClinVar
- Sh2d1a (SH2 domain containing 1A): ISO from ClinVar

Further genes annotated to more specific terms (64):
Selp Rela Mbl2 Clec12a Ifnar1 Mmp2 Il4r Bdnf Cysltr1 Cfp Cd46 Mmp13 Nfkb2 Adam17 Slc11a1 Tnf Fcgr2a Atm Trem1 Ina Ache Nod2 Il21r Poldip2 Plat
Cxcl1 Ifngr1 Lgals3 Serping1 Fcgr3a Cd274 Cysltr2 Il1rl1 Nfkb1 Was Mmp9 Ncr1 Stat1 C9 Irf9 Mir146a Itgam Aqp4 Alb Tlr2 Irak4 Lgals9 Ntrk2 Ngf Ido1
Aif1 Irf7 Tlr4 S100b Cnp Pdcd1 Camp Tlr7 Bche Parp1 Tlr9 Marco Il6 Stat2

Disease: meningitis
A central nervous system disease that is characterized by an inflammation of the pia-arachnoid meninges. It can be caused by growth of bacteria, fungi, or parasites within the subarachnoid space or by the growth of bacteria or viruses within the meningeal or ependymal cells.
Identifier: DOID:9471
Synonyms: meningitides; pachymeningitides; pachymeningitis
Parent terms: is a central nervous system disease; is a Inflammation
Child terms with annotated genes: viral meningitis (16); meningoencephalitis (7); fungal meningitis (3); aseptic meningitis (2); bacterial meningitis (42)
